Gene set: syndactyly
Species: Mus musculus (genes given as human orthologs)
Database: Harmonizome dataset IMPC Knockout Mouse Phenotypes
Description: A synostosis that results_in the fusion of two or more digits. (Human Disease Ontology, DOID_11193)
Set type: phenotype
Association: gene-phenotype associations from phenotyping studies of knockout mice
Measurement: association by various assays depending on phenotype

Genes (41):
ACTG1 APBB2 CEP97 CNNM2 CWC22 DBN1 DLG5 DNM1 FBN2 FUZ GABPA GJB3 GRHL2 ISYNA1 KRT14 LGI4 MBD6 MYB NALCN NXN PCCB PCDH18 PCGF3 RBBP4 RBM22
RGL1 RNF10 SCX SMG5 SMOC1 SNAI2 SNX3 TBR1 TCTN1 TMEM132A UBR2 UFSP2 XPO1 XPO5 ZC3H11B ZC3H4
